SNRPD1
Homo sapiens, Enrichr library BioPlex 2017

Set type: proteins that physically interact with the named protein or belong to its complex
Resource: http://bioplex.hms.harvard.edu/

Genes (11):
- CD2BP2 (CD2 cytoplasmic tail binding protein 2)
- SNRPE (small nuclear ribonucleoprotein polypeptide E)
- SNRNP70 (small nuclear ribonucleoprotein U1 subunit 70)
- DDX23 (DEAD-box helicase 23)
- LSM6 (LSM6 homolog, U6 small nuclear RNA and mRNA degradation associated)
- GEMIN2 (gem nuclear organelle associated protein 2)
- SNRPA1 (small nuclear ribonucleoprotein polypeptide A')
- SNRPG (small nuclear ribonucleoprotein polypeptide G)
- PRPF3 (pre-mRNA processing factor 3)
- SNRPF (small nuclear ribonucleoprotein polypeptide F)
- SNRPN (small nuclear ribonucleoprotein polypeptide N)
